Organism: Macaca mulatta
Source: Gene Ontology annotations
Aspect: biological process
Evidence codes: IBA biological aspect of ancestor; IEA electronic annotation

Genes annotated directly (2):
- GJA1 (gap junction protein alpha 1): involved in, IBA; IEA
- GJC2 (gap junction protein gamma 2): involved in, IEA

Further genes annotated to more specific terms (5):
GJC1 ATP1A3 GJA5 ATP1A1 GJD3

GO term: cell communication by electrical coupling
The process that mediates signaling interactions between one cell and another cell by transfer of current between their adjacent cytoplasms via intercellular protein channels.
Identifier: GO:0010644
Parent terms: is a cell communication
Child terms with annotated genes: cell communication by electrical coupling involved in cardiac conduction (5)
